Factor: Yap1 (yes-associated protein 1)
Species: Mus musculus
Database: ChIP-Atlas target genes
Method: ChIP-seq peaks within 1 kb of the transcription start site, averaged over public experiments; at most 1,000 genes are listed

Genes ranked by mean peak score (1000):
Asmt, Oasl1, Ska2, Prr11, Wwc2, Amotl2, Sertad2, Tspan4, Man2b2, Htra2, Lats2, Pkp4, Myl6, Tyw5, Maip1, Ptpn14, Ccn2, Sspn, Mpp7, Txnrd1, Hjurp, A730008H23Rik, Atad2, Prkci, Dynlt2a2,
Dynlt2a3, Strn3, Pdap1, Bud31, Myl12b, Tead4, Kdm5a, Rpl21, Raf1, Ermardl2, Ddx50, Fyco1, Dynll1, Ctdsp2, Napepld, Lrp6, Rwdd1, Faf1, Frg2f1, Foxj3, Vgll4, Tmed1, Taf9, Rad17, Ak6,
Avpi1, Stam, Tcte3, Ercc4, Mageb3, Ctdspl2, Pelo, Myl12a, Phf7, Bap1, Zranb2, Adk, Srsf7, Nudcd3, Mphosph9, Mtrfr, Nup85, Otud1, Zfp619, Polr3f, Hspa9, Dzank1, Ermardl1, Ap3m1, Nfat5,
Pcyt1a, Rnpc3, Vmn2r4, Rpl27, Ipo13, Upf3a, Ifrd1, AW549877, Tead1, Tbck, Aimp1, Fkbp3, Zfp959, Ermard, Ccdc148, Denr, Fam107b, Vdac2, Slc39a13, Hint3, Rps29, Tyw3, Cryz, Ect2, Cox7a2l,
Atg10, Srd5a1, Nsun2, Fancc, Klhl9, Zgrf1, Larp7, Rab33b, Echdc3, Zfp963, Chordc1, Zfp623, Zfp317, Poldip3, Nudt15, Nfyc, Dph6, Mrps28, Rnf13, Slc35b1, Wtip, Eapp, Uspl1, Vti1b, Zfp119a,
Phf14, Coxfa4, Kctd9, Cdca2, Hexim1, Zfat, Ddx59, Urgcp, Osbpl9, Pgk1, Thg1l, Itgb1, Zfp868, Phf13, Msh3, Dhfr, Trappc2b, Vkorc1, Cwc22, Mob1a, Crebl2, 9430015G10Rik, Cltc, Psmd3, Mettl25,
Ccdc59, Cdip1, Bbs2, Kdm3a, Cbx5, Stag1, Gm33989, H3f3b, Eno1, Ski, Zfp212, Lims1, Brpf1, Tmem129, Tacc3, Ctps1, 1700008O03Rik, Zfp784, Snapin, Cacul1, Sh3glb1, Upf2, Dpy19l4, Pole4, Selenof,
Hs2st1, Gga1, Spty2d1, Khdrbs1, Nbeal1, Zfp511, Tubgcp2, Oxsm, Ufm1, Esyt2, Zfp809, Lrr1, Sec61b, Alg2, Stat3, H4c3, Gpn3, Fam216a, Pinx1, Dtwd2, Tnrc6a, Nbn, Nck1, Leng8, Mttp,
Tsga10, Nsfl1c, Qtrt2, Ccdc191, Ttc14, Zfp866, Psmd1, Gbe1, Elp6, Dnai4, Mier1, Tpr, Odr4, Mmaa, Tle4, Trmo, Rmp64, Tmx4, Snx5, Mgme1, Erc1, Ggct, Rpn2, Mroh8, Ptpn11,
Tfb1m, Trip6, Pik3r2, U2surp, Pts, Med23, Pip4p2, Coq7, Mapkapk5, Nme1, Ercc6l2, Vcl, Ptp4a1, Lyrm4, Fars2, Coq10b, Rdh14, Rps23, Ndufa12, Atl3, Wars2, Rb1cc1, Prkx, Trmt10a, Sdf4,
B3galt6, Plag1, Tmem167b, Myh9, Zfp869, Sars2, Mrps12, Mrpl30, Mitd1, Suclg1, Proser1, Ascc3, Mybl1, Hadhb, Hadha, Mmadhc, Rsph3a, Slbp, Stam2, Rps27a, Clhc1, Spg11, Pemt, Ppp2r1a, Ttc16,
Ptrh1, Abcb8, Tex14, Srd5a3, Opa3, Ddx20, Immt, Eftud2, Dnaaf19, Ate1, Zyx, Map2k7, Kansl2, Cactin, Nabp1, Clasp1, Setd3, Ccnk, Calm3, Tomm40, Trim41, M6pr, Parp2, Cep72, Hemk2,
Btbd9, Bcl10, Nfxl1, D2hgdh, Klhdc7a, Abhd16a, Pyurf, Fbxo30, Kmt2a, Bnip3l, Prkcsh, Odad3, Dcaf10, Wtap, Aco1, Higd1a, Sugp2, Prmt5, Armc6, Tarbp2, Ptpn2, Mrpl17, Ccnl1, Wdpcp, Mdh1,
Xpot, Tpp2, Cyld, Supv3l1, Rrm2b, Tatdn2, Tceanc, Nubp1, Zfp672, Itpr1, Ubxn4, Lcorl, Ep400, Dnajb9, Ints7, Dtl, Ice1, Rnf14, Yeats4, Asxl1, Tbc1d10b, Mylpf, C9orf72, Atf7, Psmd12,
Nhlrc3, Ctnna1, Zbtb21, Invs, Erp44, Ttc32, Cox18, Zfp119b, Tax1bp3, Emc6, Gm6712, Chd1, Ric8b, Paxip1, Riok2, Homer1, Esco1, Ap1ar, Mapk8, Hps5, Gtf2h1, Pa2g4, Znfx1, Ints13, Fgfr1op2,
Exosc5, Bckdha, Ccdc126, Desi2, Cdc34, Crem, Yif1b, Polr2a, Gatad2a, Rab4b, Mettl4, Rpgrip1l, Fto, Ensa, Fdxacb1, Cfap68, Arhgap12, Ythdf3, Mcm7, Ing3, Ap4m1, Kpna3, Caprin1, Iba57, Prkdc,
Mcm4, Cyp51, Smg9, Chrac1, Rps6ka5, Wwtr1, Asah1, Stx16, Map4, Kbtbd7, Cdk13, Arih1, Hexim2, Cetn3, Cdk5rap2, Prepl, Camkmt, Ppp6c, Mnat1, Ttc13, Ppat, Paics, Arv1, Tox4, Rab2b,
Tasp1, Smc2, Rpia, Ammecr1l, Cherp, Fbxo8, Ctdp1, Cep44, Ilf2, H4f16, Resf1, Oxnad1, Dph3, Epc1, Nudcd1, Eny2, Sugt1, Ttc41, Tasor, Gar1, Saysd1, Utp3, Isy1, Nuf2, Lyrm1,
Dcun1d3, Sgf29, Ets1, Diaph1, Ufl1, Nt5dc3, Fez2, Lrif1, Pcmtd1, Wwox, Zzz3, Arf2, Rita1, Hnrnpa0, Ddx54, Alg14, Qdpr, Odf2l, Itprip, Fbxo5, Arf4, Smim13, Srxn1, Cstf2t, Suco,
Pex2, Rbm15, Kifc1, Tuba1b, Ebag9, Fus, Garem1, Leprot, Vapa, Katnal1, Atf7ip, 2410002F23Rik, Pdia4, Mterf1a, Thrap3, Rbm6, Mmut, Cenpq, Pole3, Herc2, 4933430I17Rik, Per3, Idi1, Dnaaf10, Pno1,
Lmbrd1, Cdk7, Mrpl45, Herpud2, Zfp386, Prkra, Nfyb, Kmt2b, Gtf3c4, Ddx31, Mxd1, Ahcyl1, Ankrd37, Serinc3, Cox5a, Ddx39a, Creld2, Alg12, Tnfaip8, Bag6, Setd5, Ppfibp1, Asph, H3c15, H3c14,
Rassf7, Crebzf, Frat1, Tmem260, Ascc1, Anapc16, Ppp2r5a, Abhd18, Prrc2a, Pdcd6ip, Arnt, Tpk1, Kctd11, Dele1, Ywhag, Glo1, Commd1, Chd8, Ralgapa2, Acaa2, Pgap2, Qtman, Aldh4a1, Sec62, Cdk11b,
Zfp433, Sgo1, Gm32687, Usp5, Ube3c, Ints10, Fam227b, Dtwd1, Zmym5, Appbp2, Tpt1, Smarca5, Xpnpep3, St13, Avl9, Dcaf11, Rbfox2, Rabgap1, Triqk, Ccny, Zfand2b, Sod2, Fnip2, Man1b1, Ctnna3,
Mlst8, Vps26c, Maz, Mad2l1, Phykpl, Hint2, Ap1g1, Rnf39, Khsrp, Fbxw7, Ccna2, Smg7, Amacr, Ralbp1, Ppp1r15b, Cstf1, Aurka, Usp32, Capn10, Sfi1, Lancl2, Ints8, Gtf2b, Tbc1d14, Gcsh,
Ufsp2, Atxn7l3b, Cfap96, Slc25a3, Zranb1, Tjp2, Odc1, Gtf2a1, Sel1l, Ngdn, Acot7, Gm38396, Spink10, Sgms1, Fbxo38, Dnm1l, Rab32, Stt3a, Mtrf1l, Ndufs7, Fh1, Fam98a, Kat6a, Golga5, Pik3r3,
Abl1, Asb7, Ptprs, P4ha1, Hspe1, Hspd1, Nup98, Opn3, Dnpep, Mgat1, Qtgal, Gorab, 1700030J22Rik, Bclaf1, Ddx24, Uap1, Mfsd8, Mrps7, Gga3, Fam149b, Ecd, Adck1, Polg, Oma1, Nr2c2,
Lin52, Aldh6a1, Ripk2, Rab11b, Crocc, Agl, Polr3b, Dcp1a, Tinf2, Birc2, Nipsnap3b, Fchsd2, Pabpc1, Cdca3, Rbis, Trmt2a, Tmem60, Ranbp1, Phtf2, Laptm4a, Ccnt1, Zc3h6, Sar1a, Narf, Slc35f5,
Rpl22l1, Dusp23, Copz1, Trim26, Nop14, Grk4, Tcp1, Mrpl18, Cdk12, Mterf1b, Eif1, Mff, Pank3, Myo10, Tada1, Pdia3, Pcf11, Osbp, Fitm2, Ddost, Catsper2, Hsp90b1, C2cd5, Skp1, Sp1,
Ube2n, Rap2a, Plaa, Pak1ip1, Ptprf, Frat2, Actr3, Ppp1r10, Rbm18, Mrrf, Gtf3c6, Fbxo33, Slc35e2, Btbd8, Smg5, Tom1, Birc6, Zkscan5, Pabpn1, Psmg2, Fubp1, Dnajb4, Cfap97, Cep76, Tmem245,
Clcn3, Med11, Eml6, Rpl37, Ankle2, Creb3l2, Sacm1l, Fhip1b, Zc3hav1l, Kdm8, Srp19, Rpl9, Lias, Chmp5, Camta1, Bag1, Taf8, Nol7, Eif2s1, Dnajc10, Atp6v1d, Sertad1, Etfdh, 9430038I01Rik, 4930579G24Rik,
Nol8, Nedd8, Gmpr2, Cenpp, Mphosph10, Mcee, Bms1, Trim45, Papss1, Dido1, Adipor1, Mob4, Ifngr1, Gid8, Zfp473, Vrk3, Hnrnpc, Cbll1, Psmd8, Ankrd17, Hsp90aa1, Kdg4, 1110004F10Rik, Thumpd3, Srp54a,
Carm1, Mlec, Setd1a, Pja2, Rfx3, Zfp446, Rwdd3, Gorasp2, Oard1, Nfya, Kbtbd3, Aasdhppt, Ttll5, Get4, Erg28, Zfp322a, Rps26, Pdss1, Dctpp1, Scaf11, Naa60, Ap5s1, Pnp, Lmbr1l, Dhx8,
Zfp97, Tsg101, Acat2, Top3b, Dctn4, Ythdc1, Ttk, Rnf146, Cdkn2c, Puf60, Hdhd2, Cep350, Bcl7b, Pbld2, Ints9, Hnrnph3, Hmbox1, Sec31a, Aktip, Rbm39, Cnot4, H2ac19, H2ac18, Usp36, Topors,
Tzmp1, Pip4k2b, Eps15, Dhx35, Zbtb35, H4c18, Gosr2, Ttc8, Ptcd2, Phactr4, Mrps27, Armc1, Txndc11, Tom1l2, Sertad3, Drc3, Ap4s1, Cblb, Spice1, Ascc2, Rab5b, Ngly1, Mrps18b, Asf1b, Echdc1,
Dhodh, Anapc15, Ccdc90b, Ppme1, Ing5, C2cd3, Hmgxb4, Wfs1, Hacl1, Btd, Psmd5, Zfp438, Ppp2r3a, Cyp20a1, Rock2, Mtmr10, Miso1, Dennd6b, Trappc9, Ssbp1, Ptdss1, Mterf3, Dnajb1, Cops3, Zfp384,
Sptan1, Thnsl1, Enkur, Sde2, Fancl, Nt5dc1, Cenpu, Ap2a1, Xpo1, Smad2, Mis12, Derl2, Adss, Usp53, Rsbn1, Rer1, Morn1, Sfr1, 2310057M21Rik, Tpmt, Garin5a, Emc10, Opa1, Armc8, Zfyve19,
Rnf19a, Dnajc17, Abcf2, Vps4b, Slc5a6, H3c6, Atraid, Mon1b, Efcab14, Stt3b, Fam193a, Clcn4, Kdm4b, Wdr41, Rccd1, Pccb, Yme1l1, Rps20, Pih1d2, Nkapd1, Mastl, Rab40c, Kdm4a, Hps3, Chfr,
Usp48, Rrp9, Parp3, Rin1, Tigd2, Psma3, Tpgs2, Tmem192, Ranbp2, AW554918, Rbks, Gpr155, Eif4enif1, Babam2, Smarcal1, Ric1, Zfyve16, Pals1, Snx11, Mtmr6, Map3k7, Sowahc, Septin10, Pygo2, Pstk,
Palb2, Dctn5, Prdx1, Max, Aph1b, Tfb2m, Hmgcs1, Cnst, Actl6a, Slc9d1, Dcun1d2, Lrig2, Ehbp1, Tm9sf1, Slc12a4, Ing4, Ikbip, Apaf1, Zfp607b, Setmar, Rnf214, Prkab2, Pcsk7, Mccc1, Rbck1,
Pdp1, Fbxo15, Rnf138, Rps19, Pin1, Fbxl4, Exosc8, B3gat3, Alg5, Zfp282, Ptrhd1, Nt5c3, Cenpo, Rcan1, Etnk1, Zswim4, Rasa1, Rab18, Derl1, Tmem222, Polr3e, Dcaf12, Wdhd1, Tbc1d32, Socs4
